Organism: Homo sapiens
Source: Enrichr library BioPlex 2017
Set type: proteins that physically interact with the named protein or belong to its complex
Resource: http://bioplex.hms.harvard.edu/

Genes (23):
APLNR, ATP2B2, CCDC107, CD79B, CHRM4, DPEP1, GPR52, HTR2C, HTR3A, KDELR3, RPN2, SCN3B, SLC18A1, SLC22A9, SLC2A12, SLC39A4, SLC6A15, TM2D2, TSPAN5, UPK1A, VIPR2, VNN2, YIPF3

Gene set: ALG8
